TG(20:0/20:4(8Z,11Z,14Z,17Z)/22:5(7Z,10Z,13Z,16Z,19Z))
Homo sapiens, Harmonizome dataset HMDB Metabolites of Enzymes

Link: http://www.hmdb.ca/metabolites/HMDB46150
Set type: metabolite
Association: protein-metabolite associations by manual literature curation
Measurement: association by literature curation

Genes (34):
APOA1 APOA4 APOA5 APOB APOC3 APOE CD36 CEL CES1 CETP CPT1A CPT1B CPT2 DGAT1 DGAT2 LIPA LIPC LIPE LIPF LIPG LPL MGLL MOGAT1 MOGAT2 MOGAT3
MTTP P4HB PLB1 PNLIP PNLIPRP1 PNLIPRP2 PNPLA3 PNPLA4 SLC27A1
